regulation of GTPase activity
Drosophila melanogaster, Gene Ontology annotations

Any process that modulates the rate of GTP hydrolysis by a GTPase.

Identifier: GO:0043087
Parent terms: is a regulation of hydrolase activity
Child terms with annotated genes: positive regulation of GTPase activity (3)
Aspect: biological process
Evidence codes: ISS sequence or structural similarity

Genes annotated directly (1):
- Rab3-GAP (Rab3 GTPase activating protein): involved in, ISS

Further genes annotated to more specific terms (2):
Rich RhoGAP100F
